Gene list: TG(20:4(5Z,8Z,11Z,14Z)/22:5(4Z,7Z,10Z,13Z,16Z)/22:5(4Z,7Z,10Z,13Z,16Z))
Species: Homo sapiens
Database: Harmonizome dataset HMDB Metabolites of Enzymes
Link: http://www.hmdb.ca/metabolites/HMDB54257
Set type: metabolite
Association: protein-metabolite associations by manual literature curation
Measurement: association by literature curation

Genes (34):
APOA1, APOA4, APOA5, APOB, APOC3, APOE, CD36, CEL, CES1, CETP, CPT1A, CPT1B, CPT2, DGAT1, DGAT2, LIPA, LIPC, LIPE, LIPF, LIPG, LPL, MGLL, MOGAT1, MOGAT2, MOGAT3,
MTTP, P4HB, PLB1, PNLIP, PNLIPRP1, PNLIPRP2, PNPLA3, PNPLA4, SLC27A1
